# Muscle filaminopathy ORPHA:171445

Organism: Homo sapiens
Source: Enrichr library Orphanet Augmented 2021
Set type: genes associated with a disease
Resource: http://www.orphadata.org/

Genes (101):
LARP6, SMARCA1, MAP1B, RHBDF1, FN1, FSTL1, COL4A2, ANGPTL2, SLIT2, LAMB1, FLNC, ADAMTSL1, LIFR, COL5A2, NR2F2, GJA1, RAI14, FKBP10, TPM1, FNDC4, EHD2, CSPG4, AKAP12, OBSL1, TMEM47,
MAP4, LRP4, COL4A1, BCAR1, LRCH2, FAT4, FHOD3, NCKAP1, COL1A1, ADGRL2, EDIL3, YAP1, GLI2, LOX, FZD7, ARHGAP23, DPYSL3, P3H3, FGF2, TEAD1, GNG12, FBXL7, DKK3, AMOTL1, CCN2,
KIF7, MMP2, CAVIN1, GPC1, PCDH18, IGDCC4, DAB2IP, NES, ANTXR1, ZFHX4, COL5A1, LMOD1, SRPX, CHST3, RBFOX2, MID1, CNN3, MAGI1, CACNA2D1, NFATC4, PHLDB1, JCAD, FBN1, COL6A1, COL12A1,
MFAP2, FAT1, MCAM, MPDZ, HSPG2, CAP2, SYDE1, ARHGEF17, LAMB2, SERPINH1, NUAK1, TJP1, PTPN21, TENM3, GPR176, EDNRA, AMOTL2, CDH11, GPR161, FERMT2, CCN1, GPX8, ADAMTS12, KIRREL1, PARVA,
SCARA3
